# lung sarcomatoid carcinoma

Organism: Homo sapiens
Source: Rat Genome Database disease ontology annotations
Evidence codes: IAGP association of genotype and phenotype

A lung carcinoma that is characterized by the presence of a sarcomatoid component often associated with giant cell differentiation.

Genes annotated directly (5):
- KRAS (KRas proto-oncogene, GTPase): IAGP from ClinVar PMID:11668624
- PALB2 (partner and localizer of BRCA2): IAGP from ClinVar
- TERT (telomerase reverse transcriptase): IAGP from ClinVar PMID:23348503
- ROS1 (ROS proto-oncogene 1, receptor tyrosine kinase): IAGP from ClinVar
- VHL (von Hippel-Lindau tumor suppressor): IAGP from ClinVar PMID:28492532

Identifier: DOID:0080777
Synonyms: pulmonary sarcomatoid carcinoma; sarcomatoid carcinoma of the lung
Parent terms: is a lung carcinoma
